Organism: Homo sapiens
Source: Harmonizome dataset GEO Signatures of Differentially Expressed Genes for Diseases
Set type: disease perturbation
Association: gene-disease associations by differential expression of gene following disease perturbation
Measurement: gene expression by microarray

Increased expression (300):
FMNL2, NDUFA9, ERRFI1, ADAMTS9, NFKBIA, CLIC4, PNP, TRAPPC2, PHACTR3, TMEM9B, ATP6V0E1, MGP, ECI2, LSAMP, LGALS9B, MCL1, TK2, INPP5E, FZD2, SCG3, IRF1, C1QB, TIMP4, GLB1, AMPD3,
OXLD1, IER3, SOCS3, COTL1, HSBP1, SSR3, ZFAND4, RRAGC, SNX1, SGK1, METTL21A, CNBP, TMCO1, PRPSAP2, GPHN, PARP12, SUPV3L1, METTL18, COPS7B, PDK2, NTAN1, PPP1R2, AKAP12, DTX3L, PSMB10,
IFITM3, TPP1, DEGS1, CENPT, ADAM9, TET2, BCL6, HSDL1, RAPH1, HTRA1, CEBPB, RBMS1, COL4A1, RHOU, LPIN1, HSPA2, OASL, AMZ2, FAM107A, PALM2AKAP2, ACTR6, RHOJ, SLC36A4, ENPP5, LRRC8A,
FGFR1, GPSM1, PLEKHF1, SLC25A33, PXDN, DDIT4, ITFG1, FSTL1, SAMD9L, CP, KDM1A, CADPS, UCKL1, PIK3IP1, PARP9, ZNF318, VIP, DCAF11, YWHAH, PSME1, RUFY1, FBXL17, LHFPL6, TOR1AIP1, STX16,
SLITRK1, JAGN1, F3, NICN1, CNTLN, FLOT2, TSC2, CADM1, RAPGEF2, NEMP1, ARFGEF3, RIMOC1, SRSF6, LYRM2, PLEK, MYO5A, IPO4, NINJ1, IFI16, GSTZ1, CMIP, SEMA4C, GPATCH8, OCIAD2, HAPSTR1,
USP18, RHOB, SELENOM, PIK3R1, KLF15, IFI44, CHRD, SSBP2, RHOC, NUDT16L1, LGI3, SAP30, SERPINB9, TSR1, CXCL14, ATP5PB, ADCY9, PEA15, GREM2, CRTAM, SYNGR2, MRTFA, CDK11A, PIGY, SCARB2,
KBTBD7, GHITM, DAAM2, SSR2, SHISA5, IPO9, CCNDBP1, JUN, DENND4B, SPNS2, MFSD2A, ZFP36, KCNK1, CSF3, PBX2, ALDH6A1, GET3, TMEM50A, APBB2, ARL6IP1, PHC1, PLA2G4E, FBXW5, CCDC127, ADAMTS1,
DHX15, PKIA, GLG1, RNH1, TSC22D3, CCNH, TCP11L2, SELENOP, COMMD7, GPR6, PABPC4, PARP10, GADD45G, TSPYL2, ARRDC3, LRRC58, FAM114A2, DDX52, HAP1, FBXL5, SELP, MARCHF8, DAZAP2, SEC23B, EIF1AX,
GJB6, TP53BP2, CHID1, GRWD1, TAFA5, MAPK8IP1, TMEM216, POLR2M, NPTX1, APEX1, SPRYD7, PIM2, IFITM2, PCID2, PRPF40B, BNIP3L, MAP2K1, MPPED2, EHD3, CD14, CDK7, NUAK2, HEPACAM, UBE2N, ASNS,
CRLS1, ZBTB16, SP2, PTGS2, COMMD3, TMED9, YWHAE, ECHS1, DENND3, CYB561, ALDH18A1, NAPA, IRF9, CGGBP1, IFRD1, PHF21A, USP14, DPH3, KLHL9, ANKRD13A, ALDH9A1, WDR7, FERRY3, GRB2, PHYH,
RASD1, YKT6, ATG14, LGALS3BP, MAT2A, PREB, NUDT6, FRMPD1, OCIAD1, L3MBTL2, ERGIC3, RSAD2, PTPDC1, SLFN5, BCL2L13, LRRC61, LMTK2, AGPAT5, PHKG2, STXBP5, MRPS18B, TIMM23, ZNF519, TIMM8A, PAPSS1,
TSPO, NCDN, GPR83, EIF2B1, CLSTN1, AGT, GID8, COQ2, LRIF1, SKP1, ASTN1, HRH3, GABRB1, IRF2BP2, KDM2B, ACVR2A, GLO1, IFIT3, CRTC1, NECAB2, TUSC3, CTIF, GPR22, LONRF3, PDE9A

Decreased expression (300):
RFXAP, PGAM1, CDC5L, AHCTF1, EI24, HSP90AB1, EGFL7, EIF3C, EID2, OSBPL8, NTRK2, NHERF2, COL27A1, EMB, SAP18, MARK3, C17orf75, ALKBH5, SLC35B2, ATP6V1A, NTM, MAOA, POLR1C, DNAJC5, SLCO1C1,
GGA2, CXXC5, UBASH3B, CLTB, FGD5, ELP2, ZNF280D, C1orf21, MID1IP1, INTS11, FBL, HNRNPU, SYN2, GPM6B, EGR1, CHGB, STAU2, SWT1, YEATS4, PHB2, RNF121, CTCF, PLPP3, SNAPC3, ABCB1,
DUSP14, FMOD, PKP4, UBN1, PPP2R5E, RGS7BP, LYPLA2, GNL2, SNRK, ITM2A, RARS1, NUAK1, SYNE1, HYCC2, PPARGC1A, NIPA1, ERG28, CLDN5, COQ10B, TRPM2, ASH1L, PSMA4, DMAC2L, TAB2, RASA2,
MAGT1, GAD2, FBXO33, CNP, EYA3, PHF20L1, LPAR1, TEK, RELL2, HEMK1, ZMYM5, COPS4, POLR2C, SET, MRFAP1, ATP6AP2, HNRNPUL2, PPP2R2A, PDCD6, CDH11, UTP4, GDAP2, MRPL49, BCL10, CAVIN2,
SYNJ2BP, LUC7L3, PAOX, PITPNA, CSNK2A2, ARGLU1, ZDHHC21, SSRP1, FBXW7, ANKRD11, SAMTOR, RNF6, RND3, KLF10, VWA1, RAB39B, SLC25A14, TSLIG3A, RNF130, ITM2C, YWHAB, KPNA2, FGF12, RPA1, LPIN2,
RO60, GDAP1, HECTD1, GINS4, FBXO25, MRPS9, PHF23, SCAF11, NRN1, SH3BP5L, TTC3, ATP6V1C1, GNL3, BOD1, CAPNS1, PTPN9, GTF2IRD1, LRRC47, PSMD12, PANK3, B4GALT3, TNRC6B, UBXN4, GPR12, AARS1,
LONRF1, BDNF, GAPVD1, ACBD3, PDE6D, RTN4, CNTN6, ING1, NPY5R, KLF7, TMEM165, HEXB, SOX17, GNG11, DNM3, DDX10, SLC2A8, NUP88, DNAJB1, CACNB4, BTBD8, PPP1R12A, MTSS1, LRRC45, STMN2,
RCOR1, PHLDB1, COL7A1, CALB1, SEC61A1, DTX4, KCNV1, RPS24, GCLC, GOPC, OSBPL2, CA2, PRMT2, CDS1, SOX2, VDAC2, IFT38, IQGAP2, AP4S1, STX12, MBP, CS, EEIG2, PTRH2, RSF1,
VPS26A, AKR1B1, MRPL50, HADH, N4BP2L1, NDEL1, PCBP1, RNF185, PCDH9, DPY19L1, RSPRY1, ACADM, ACSL5, ANAPC2, ATM, MBLAC2, MAPRE1, CCKBR, DUSP6, PUM1, RPN1, RBM26, FAM169A, BRD2, RABGGTB,
PREX1, MARF1, CCNYL1, GALNT2, SCN1A, RPAP2, DNAJC12, FLT1, FEZ1, TJP1, URB1, PTP4A2, XKR6, RAB6A, GARS1, UBXN1, NDUFS1, GDPD1, RPH3A, DKC1, PIGF, NCALD, SPPL3, RAB14, FAM168A,
RNF19B, DESI2, CLK3, TUBGCP4, LIN7A, EIF3A, SDK2, PSMC3, DGAT1, JPH3, POU6F1, OSTC, PGAP4, HS2ST1, RPS21, NAA15, PARD6A, DYNLT3, BTBD10, RALBP1, INPP5F, ALCAM, BICDL1, SLC30A5, HLF,
QKI, TRMT1, FOXG1, SPRTN, ID3, COG3, GTF3C2, IFT43, PNN, HAX1, SLC38A1, PCNP, UBFD1, HDAC5, SPAST, TFB2M, PPIB, FGFR1OP2, CCND2, ATXN7, MRPL18, RCN2, RIMS1, CCP110, BACE1

Gene set: Escherichia coli infection of the central nervous system_CNS - Brain (MMHCC)_GSE3253
Study: GSE3253
Link: http://www.ncbi.nlm.nih.gov/geo/query/acc.cgi?acc=GSE3253
